# regulation of lysosomal protein catabolic process

Organism: Xenopus laevis
Source: Gene Ontology annotations
Aspect: biological process
Evidence codes: IEA electronic annotation

Any process that modulates the frequency, rate or extent of lysosomal protein catabolic process.

Genes annotated directly (1):
- atp13a2.L (ATPase cation transporting 13A2 L homeolog): acts upstream of or within, IEA

Identifier: GO:1905165
Synonyms: regulation of cellular protein breakdown in lysosome; regulation of cellular protein catabolic process in lysosome; regulation of cellular protein catabolism in lysosome; regulation of cellular protein degradation in lysosome; regulation of lysosomal protein catabolism; regulation of lysosomal protein degradation
Parent terms: is a regulation of protein catabolic process in the vacuole
Regulates: regulates lysosomal protein catabolic process
